Organism: Homo sapiens
Source: Harmonizome dataset GeneRIF Biological Term Annotations
Set type: biological term
Association: gene-biological term associations from literature-supported statements describing functions of genes
Measurement: association by literature curation

Genes (3):
PLPP3, TGM5, PSMA4

Gene set: ppap2b
phosphatidic acid phosphatase type 2B. The protein encoded by this gene is a member of the phosphatidic acid phosphatase (PAP) family. PAPs convert phosphatidic acid to diacylglycerol, and function in de novo synthesis of glycerolipids as well as in receptor-activated signal transduction mediated by phospholipase D. This protein is a membrane glycoprotein localized at the cell plasma membrane. It has been shown to actively hydrolyze extracellular lysophosphatidic acid and short-chain phosphatidic acid. The expression of this gene is found to be enhanced by epidermal growth factor in Hela cells. [provided by RefSeq, Mar 2010] (NCBI Entrez Gene Database, 8613)
